transferase complex, transferring phosphorus-containing groups
Aspergillus nidulans FGSC A4, Gene Ontology annotations

A transferase complex capable of catalysis of the transfer of a phosphorus-containing group from one compound (donor) to another (acceptor).

Identifier: GO:0061695
Parent terms: is a transferase complex
Child terms with annotated genes: telomerase catalytic core complex (1); ribose phosphate diphosphokinase complex (2); phosphatidylinositol 3-kinase complex (5); 6-phosphofructokinase complex (1); RNA polymerase complex (71); DNA polymerase complex (14); UDP-N-acetylglucosamine transferase complex (2); PAS complex (3); adenylyltransferase complex (1); protein kinase complex (53)
Aspect: cellular component
Evidence codes: IEA electronic annotation

Genes annotated directly (1):
- ANIA_03933 (DNA-directed RNA polymerase I core subunit RPA135): part of, IEA

Further genes annotated to more specific terms (138):
ANIA_00040, ANIA_00083, ANIA_00138, ANIA_00154, ANIA_00192, ANIA_00260, ANIA_00292, ANIA_00321, ANIA_00453, ANIA_00576, ANIA_00752, ANIA_00794, ANIA_00809, ANIA_00816, ANIA_00989, ANIA_01096, ANIA_01272, ANIA_01353, ANIA_01369, ANIA_01447, ANIA_01485, ANIA_01494, ANIA_01521, ANIA_01538, ANIA_01645,
ANIA_01668, ANIA_01779, ANIA_01867, ANIA_02135, ANIA_02137, ANIA_02163, ANIA_02211, ANIA_02235, ANIA_02280, ANIA_02283, ANIA_02415, ANIA_02446, ANIA_02717, ANIA_02747, ANIA_02769, ANIA_03033, ANIA_03166, ANIA_03169, ANIA_03223, ANIA_03450, ANIA_03753, ANIA_03755, ANIA_03795, ANIA_03907, ANIA_04219,
ANIA_04269, ANIA_04283, ANIA_04570, ANIA_04709, ANIA_04717, ANIA_04789, ANIA_04790, ANIA_04832, ANIA_04981, ANIA_04984, ANIA_04988, ANIA_05498, ANIA_05529, ANIA_05569, ANIA_05736, ANIA_05857, ANIA_05888, ANIA_05894, ANIA_05910, ANIA_06044, ANIA_06166, ANIA_06217, ANIA_06252, ANIA_06288, ANIA_06312,
ANIA_06558, ANIA_06570, ANIA_06711, ANIA_06822, ANIA_06890, ANIA_07015, ANIA_07246, ANIA_07308, ANIA_07314, ANIA_07325, ANIA_07439, ANIA_07559, ANIA_07608, ANIA_07609, ANIA_07695, ANIA_08190, ANIA_08201, ANIA_08232, ANIA_08261, ANIA_09091, ANIA_09102, ANIA_09120, ANIA_09125, ANIA_09424, ANIA_09436,
ANIA_10190, ANIA_10213, ANIA_10316, ANIA_10317, ANIA_10362, ANIA_10470, ANIA_10546, ANIA_10640, ANIA_10682, ANIA_10741, ANIA_10755, ANIA_10855, ANIA_10970, ANIA_11056, ANIA_11128, ANIA_11183, ANIA_11406, atg1, atg11, atg13, atg17, cbfA, ccr4, cnxG, kin28,
nap1, nimE, nimX, phoB, pkaA, pkaR, pol2, ptkA, rai1, rpc82, snf4, ssn3, toa2
